GO term: carnitine biosynthetic process
Species: Macaca mulatta
Database: Gene Ontology annotations
Description: The chemical reactions and pathways resulting in the formation of carnitine (hydroxy-trimethyl aminobutyric acid), a compound that participates in the transfer of acyl groups across the inner mitochondrial membrane.
Identifier: GO:0045329
Synonyms: carnitine anabolism; carnitine biosynthesis; carnitine formation; carnitine synthesis; vitamin Bt biosynthesis; vitamin Bt biosynthetic process
Parent terms: is a amino-acid betaine biosynthetic process; is a carnitine metabolic process
Aspect: biological process
Evidence codes: IBA biological aspect of ancestor; IEA electronic annotation

Genes annotated directly (6):
- ACADM (acyl-CoA dehydrogenase medium chain): involved in, IEA
- ALDH9A1 (aldehyde dehydrogenase 9 family member A1): involved in, IBA; IEA
- BBOX1 (gamma-butyrobetaine hydroxylase 1): involved in, IBA; IEA
- SHMT1 (serine hydroxymethyltransferase 1): involved in, IEA
- SLC25A45 (solute carrier family 25 member 45): involved in, IEA
- TMLHE (trimethyllysine hydroxylase, epsilon): involved in, IBA; IEA
